# SW982

Organism: Homo sapiens
Source: Enrichr library DepMap WG CRISPR Screens Broad CellLines 2019
Set type: genes whose CRISPR knockout reduces the fitness of a cancer cell line
Resource: https://depmap.org/

Genes (412):
ABHD17A, ABT1, ACACA, ACTG1, ACTR3, ADSS2, AFDN, AHCYL1, ALDH18A1, ALG12, AMD1, ANKRD11, ANKRD40, ANKRD54, ANKS6, AP2B1, APC, ARF1, ARHGEF5, ARHGEF7, ARID3A, ARPC2, ARSA, ASF1A, ASF1B,
ASNS, ASPM, ASS1, ATIC, ATP5MC1, ATXN10, ATXN7L3, BAZ1B, BCAN, BIRC6, BRAF, BRAT1, BRD8, BRIP1, C11orf71, C12orf56, C16orf86, C17orf58, C19orf25, C1orf74, C3orf38, C8orf76, CAD, CAPS, CBLN1,
CCDC106, CCDC137, CCDC43, CCDC74B, CCNG1, CCP110, CD2BP2, CDCA3, CDH2, CDH5, CDK4, CDS2, CENPP, CENPU, CEP152, CEP68, CEP97, CERS2, CERT1, CHLSN, CIMIP2A, CIP2A, CLPS, CMIP, COG6,
COL9A3, COP1, COPS9, COX11, CRK, CRYGC, CS, CSH2, CTDNEP1, CXCL1, DARS2, DAXX, DCAF4, DCPS, DDN, DDX19B, DDX39B, DHRS4, DLD, DLST, DMKN, DMRTA2, DNAAF5, DNAH5, DNAJA1,
DNMT1, DOCK5, DOCK7, DOLPP1, DPF2, DPH2, E2F1, EAF1, EAPP, EFR3A, EGLN1, EGLN2, EIF2AK4, ELMO2, ELOVL1, EPC2, EPM2AIP1, ESPN, FAAP20, FAM120A2P, FAM193B, FANCF, FBXO47, FDX1, FETUB,
FGFR1OP2, FNDC10, FOSL1, FOXC2, FOXL2, FOXM1, FSAF1, FZR1, GART, GAS2L2, GATAD2A, GATD1, GCSH, GFPT1, GFUS, GGNBP2, GNB2, GNPNAT1, GOLGA6L10, GOLGA6L6, GOLGA8N, GPATCH1, GPR179, GPRIN2, GTF2H2,
H2AC14, H2BC10, H2BC15, H2BC18, H2BC3, H3-5, H3C1, H3C11, H3C2, H3C7, H4C12, HNRNPA1L2, HOXB8, HOXC5, HSD11B1L, ICMT, IDH3A, IGFBP7, IGSF3, ILK, IPPK, ISYNA1, ITGAV, ITGB5, JHY,
JMY, JUN, JUNB, KCNJ12, KCTD10, KCTD21, KDSR, KIAA1143, KIF15, KIF18B, KIF2C, KIRREL3, KLF16, KMT2A, KMT5A, KRAS, KRTAP10-9, KRTAP4-7, KRTAP4-8, LARP1, LARP4, LCN10, LCN8, LIG1, LIG3,
LIMS1, LIN52, LIN54, LMNA, LPAR1, LRRC59, LTB4R2, LY6K, LYRM2, MAD2L1BP, MANSC1, MAPK15, MAPRE1, MARCHF9, MAST3, MDM2, MECR, MED15, MED16, MED24, MED31, MEMO1, MEN1, METTL23, MINDY2,
MMACHC, MROH6, MRPS30, MSL1, MSRB1, MXRA7, MYG1, MZF1, NACA2, NACC1, NAGLU, NAPRT, NBPF15, NCOA5, NDUFS3, NEK2, NEMF, NIPAL2, NIPSNAP3B, NPIPB6, NRBP2, NSRP1, NSUN4, NSUN5, NUMB,
ODAD1, OGDH, OGFR, OR1E2, OR3A3, OR4N2, OVCA2, OVGP1, PABIR1, PAICS, PALM, PARN, PDCL, PDS5A, PFAS, PFDN4, PFKFB4, PGBDF, PI4KB, PIAS1, PIGB, PKN2, POC1A, POLG, PPIP5K2,
PPME1, PPP1CC, PPP2R2A, PRAM1, PRAMEF5, PRKAR1A, PRP4K, PSAT1, PSPC1, PTMA, PTPN1, PTTG1, PXN, RAB6C, RBFA, RBM34, RBPJ, RC3H1, RFFL, RHEB, RHOA, RHPN1, RIC8A, RIF1, RMND5A,
RNF139, ROPN1L, RPIA, RPL35A, RPUSD4, RRAGA, RRAGC, RSAD1, SAFB, SCNM1, SCO1, SCRN2, SCRT1, SEPTIN2, SERF2, SETD5, SGCE, SGPP1, SH3PXD2A, SIVA1, SLC20A1, SLC25A1, SLC25A28, SLC38A2, SLC4A1AP,
SLC4A7, SLC9D1, SMARCA4, SNRPB2, SOX15, SPRING1, SPRYD4, SPTSSA, SREBF1, SREK1, SRRD, SSB, ST13, STK11, STRN3, STUB1, SUCO, TAF12, TAF3, TAF4, TEAD1, TEAD4, TECR, TENT4B, TESK1,
TIPARP, TLCD1, TM7SF2, TMCO6, TMEM127, TMEM167A, TMEM235, TMEM240, TMEM64, TNFRSF12A, TNPO1, TNS3, TRIM28, TRIM46, TRIO, TRIP12, TSC22D2, TSSK4, TUBB4B, TUSC2, TVP23C, TXNDC17, TYMS, UBE2C, UBE2J2,
UBE2O, UBE2Z, UBIAD1, UCN, UMPS, UPF3A, UQCR10, USP1, USP17L5, USP19, UXS1, VCL, VDAC1, VPS45, WDR48, WDR83OS, WHAMM, WRAP53, WWTR1, XYLT2, YWHAZ, ZBTB7A, ZC3H10, ZC3H7A, ZCCHC2,
ZEB2, ZFP36L1, ZFP36L2, ZFP41, ZFTRAF1, ZNF155, ZNF511, ZNF514, ZNF593, ZNF622, ZNF638, ZNF699
